Organism: Caenorhabditis elegans
Source: Alliance of Genome Resources disease annotations
Evidence codes: IEA electronic annotation

Associated genes (10):
- wrt-6 (Warthog protein 6 N-product): implicated via orthology, IEA based on DHH (Hsa)
- hog-1 (HintN domain-containing protein): implicated via orthology, IEA based on DHH (Hsa)
- grd-11 (GRounDhog (hedgehog-like family)): implicated via orthology, IEA based on DHH (Hsa)
- grd-2 (Ground-like domain-containing protein): implicated via orthology, IEA based on DHH (Hsa)
- qua-1 (Protein qua-1): implicated via orthology, IEA based on DHH (Hsa)
- wrt-7 (Warthog protein 1): implicated via orthology, IEA based on DHH (Hsa)
- wrt-8 (Warthog protein 8 N-product): implicated via orthology, IEA based on DHH (Hsa)
- wrt-4 (Warthog protein 4 N-product): implicated via orthology, IEA based on DHH (Hsa)
- wrt-1 (Warthog protein 1 N-product): implicated via orthology, IEA based on DHH (Hsa)
- grd-1 (Ground-like domain-containing protein): implicated via orthology, IEA based on DHH (Hsa)

Disease: 46,XY gonadal dysgenesis with minifascicular neuropathy
A gonadal dysgenesis that characterized by minifascicular neuropathy and that has material basis in mutation in the desert hedgehog gene (DHH).
Identifier: DOID:0051055
Synonyms: 46,XY Partial Gonadal Dysgenesis, with Minifascicular Neuropathy; GDMN
Parent terms: is a polyneuropathy; is a 46,XY complete gonadal dysgenesis
